dopamine neurotransmitter receptor activity
Canis lupus familiaris, Gene Ontology annotations

Combining with the neurotransmitter dopamine to initiate a change in cell activity.

Identifier: GO:0004952
Parent terms: is a postsynaptic neurotransmitter receptor activity
Child terms with annotated genes: dopamine neurotransmitter receptor activity, coupled via Gs (2); dopamine neurotransmitter receptor activity, coupled via Gi/Go (3)
Aspect: molecular function
Evidence codes: IEA electronic annotation

Genes annotated directly: enables, IEA (5):
- DRD1 (dopamine receptor D1)
- DRD2 (dopamine receptor D2)
- DRD3 (dopamine receptor D3)
- DRD4 (dopamine receptor D4)
- DRD5 (dopamine receptor D5)
